microRNA set: D17Wsu92e
Species: Mus musculus
Database: miEAA, miRTarBase mature

microRNAs (1):
- mmu-miR-26a-5p
